# Metaphyseal widening

Organism: Homo sapiens
Source: Human Phenotype Ontology gene annotations

Abnormal widening of the metaphyseal regions of long bones.

Genes with this phenotype in their diseases (62):
- ABCC9 (ATP binding cassette subfamily C member 9): hypertrichotic osteochondrodysplasia Cantu type (OMIM:239850)
- ACAN (aggrecan): spondyloepimetaphyseal dysplasia, aggrecan type (OMIM:612813)
- ACP5 (acid phosphatase 5, tartrate resistant): Spondyloenchondrodysplasia with immune dysregulation (OMIM:607944, 4/4)
- ACVR1 (activin A receptor type 1): fibrodysplasia ossificans progressiva (OMIM:135100)
- AIFM1 (apoptosis inducing factor mitochondria associated 1): spondyloepimetaphyseal dysplasia, Bieganski type (OMIM:300232)
- ALG9 (ALG9 alpha-1,2-mannosyltransferase): Gillessen-Kaesbach-Nishimura syndrome (OMIM:263210, 8/8)
- ANKH (ANKH inorganic pyrophosphate transport regulator): craniometaphyseal dysplasia, autosomal dominant (OMIM:123000)
- ARCN1 (archain 1 coat protein complex I subunit delta): short stature, rhizomelic, with microcephaly, micrognathia, and developmental delay (OMIM:617164, 1/4)
- ARSB (arylsulfatase B): mucopolysaccharidosis type 6 (OMIM:253200)
- ATP7A (ATPase copper transporting alpha): Menkes disease (OMIM:309400)
- B3GALT6 (beta-1,3-galactosyltransferase 6): spondyloepimetaphyseal dysplasia with joint laxity, type 1, with or without fractures (OMIM:271640); B3GALT6-related spondylodysplastic Ehlers-Danlos syndrome (ORPHA:536467, very frequent)
- CANT1 (calcium activated nucleotidase 1): Desbuquois dysplasia 1 (OMIM:251450)
- CCN6 (cellular communication network factor 6): progressive pseudorheumatoid arthropathy of childhood (OMIM:208230)
- COL10A1 (collagen type X alpha 1 chain): Schmid metaphyseal chondrodysplasia (OMIM:156500, 1/1)
- COL11A1 (collagen type XI alpha 1 chain): Stickler syndrome type 2 (OMIM:604841, 1/1); Autosomal dominant myopia-midfacial retrusion-sensorineural hearing loss-rhizomelic dysplasia syndrome (ORPHA:440354, frequent)
- COL11A2 (collagen type XI alpha 2 chain): fibrochondrogenesis 2 (OMIM:614524, 2/2)
- COL2A1 (collagen type II alpha 1 chain): Kniest dysplasia (ORPHA:485, frequent)
- COMP (cartilage oligomeric matrix protein): Pseudoachondroplasia (ORPHA:750, frequent); pseudoachondroplasia (OMIM:177170)
- CSF1R (colony stimulating factor 1 receptor): brain abnormalities, neurodegeneration, and dysosteosclerosis (OMIM:618476, 4/4)
- CTNS (cystinosin, lysosomal cystine transporter): nephropathic cystinosis (OMIM:219800)
- CUL7 (cullin 7): 3M syndrome 1 (OMIM:273750, 1/1)
- DDRGK1 (DDRGK domain containing 1): Spondyloepimetaphyseal dysplasia, Shohat type (ORPHA:93352, frequent)
- DNAJC21 (DnaJ heat shock protein family (Hsp40) member C21): Shwachman-Diamond syndrome 1 (OMIM:260400); Shwachman-Diamond syndrome (ORPHA:811, occasional)
- DYM (dymeclin): Dyggve-Melchior-Clausen disease (OMIM:223800, 15/15)
- DYNC2H1 (dynein cytoplasmic 2 heavy chain 1): asphyxiating thoracic dystrophy 3 (OMIM:613091)
- EFL1 (elongation factor like GTPase 1): Shwachman-Diamond syndrome 2 (OMIM:617941); Shwachman-Diamond syndrome (ORPHA:811, occasional)
- EXT1 (exostosin glycosyltransferase 1): Multiple osteochondromas (ORPHA:321, occasional)
- EXT2 (exostosin glycosyltransferase 2): Multiple osteochondromas (ORPHA:321, occasional)
- EXTL3 (exostosin like glycosyltransferase 3): immunoskeletal dysplasia with neurodevelopmental abnormalities (OMIM:617425, 1/1)
- FLNA (filamin A): Frontometaphyseal dysplasia (ORPHA:1826, frequent)
- GALNS (galactosamine (N-acetyl)-6-sulfatase): mucopolysaccharidosis type 4A (OMIM:253000)
- GLB1 (galactosidase beta 1): mucopolysaccharidosis type 4B (OMIM:253010)
- GNPTAB (N-acetylglucosamine-1-phosphate transferase subunits alpha and beta): mucolipidosis type II (OMIM:252500)
- HNRNPH1 (heterogeneous nuclear ribonucleoprotein H1): neurodevelopmental disorder with craniofacial dysmorphism and skeletal defects (OMIM:620083, 1/1)
- HSPG2 (heparan sulfate proteoglycan 2): Schwartz-Jampel syndrome type 1 (OMIM:255800)
- IDH1 (isocitrate dehydrogenase (NADP(+)) 1): Metaphyseal chondromatosis with D-2-hydroxyglutaric aciduria (ORPHA:99646, very frequent)
- IDUA (alpha-L-iduronidase): Hurler syndrome (OMIM:607014, 1/1)
- LIFR (LIF receptor subunit alpha): Stüve-Wiedemann syndrome (ORPHA:3206, very frequent)
- LRP5 (LDL receptor related protein 5): osteoporosis-pseudoglioma syndrome (OMIM:259770); Osteoporosis-pseudoglioma syndrome (ORPHA:2788, frequent)
- MAP3K7 (mitogen-activated protein kinase kinase kinase 7): Frontometaphyseal dysplasia (ORPHA:1826, frequent)
- MATN3 (matrilin 3): spondyloepimetaphyseal dysplasia, matrilin-3 type (OMIM:608728)
- MMP13 (matrix metallopeptidase 13): metaphyseal chondrodysplasia, Spahr type (OMIM:250400)
- MMP2 (matrix metallopeptidase 2): multicentric osteolysis, nodulosis, and arthropathy (OMIM:259600, 1/1)
- MMP9 (matrix metallopeptidase 9): metaphyseal anadysplasia 2 (OMIM:613073, 2/2)
- NSMCE2 (NSE2 SUMO ligase component of SMC5/6 complex): Seckel syndrome 10 (OMIM:617253)
- PCYT1A (phosphate cytidylyltransferase 1A, choline): spondylometaphyseal dysplasia-cone-rod dystrophy syndrome (OMIM:608940)
- PLCB3 (phospholipase C beta 3): spondylometaphyseal dysplasia with corneal dystrophy (OMIM:618961, 2/2)
- PTBP1 (polypyrimidine tract binding protein 1): STAD syndrome (OMIM:621495, 1/1)
- RMRP (RNA component of mitochondrial RNA processing endoribonuclease): cartilage-hair hypoplasia (OMIM:250250)
- SBDS (SBDS ribosome maturation factor): Shwachman-Diamond syndrome 1 (OMIM:260400); Shwachman-Diamond syndrome (ORPHA:811, occasional)
- SFRP4 (secreted frizzled related protein 4): Pyle disease (OMIM:265900, 4/4)
- SKI (SKI proto-oncogene): Shprintzen-Goldberg syndrome (OMIM:182212, 4/37)
- SLC13A1 (solute carrier family 13 member 1): hyposulfatemia with skeletal dysplasia (OMIM:621654, 1/1)
- SLC26A2 (solute carrier family 26 member 2): Multiple epiphyseal dysplasia type 4 (ORPHA:93307, occasional)
- SRP54 (signal recognition particle 54): Shwachman-Diamond syndrome 1 (OMIM:260400)
- TBXAS1 (thromboxane A synthase 1): ghosal hematodiaphyseal dysplasia (OMIM:231095, 2/2)
- TONSL (tonsoku like, DNA repair protein): SPONASTRIME dysplasia (ORPHA:93357, occasional); spondyloepimetaphyseal dysplasia, sponastrime type (OMIM:271510, 4/9)
- TRIP11 (thyroid hormone receptor interactor 11): Odontochondrodysplasia 1 (OMIM:184260)
- TRPV4 (transient receptor potential cation channel subfamily V member 4): Spondylometaphyseal dysplasia, Kozlowski type (ORPHA:93314, frequent)
- VPS33A (VPS33A core subunit of CORVET and HOPS complexes): mucopolysaccharidosis-plus syndrome (OMIM:617303)
- WDR19 (WD repeat domain 19): asphyxiating thoracic dystrophy 5 (OMIM:614376, 1/1)
- XYLT1 (xylosyltransferase 1): Desbuquois dysplasia 2 (OMIM:615777, 7/7)

Further genes annotated to more specific terms (40):
- AXIN1 (axin 1)
- B3GAT3 (beta-1,3-glucuronyltransferase 3)
- B4GALT7 (beta-1,4-galactosyltransferase 7)
- BMPR1B (bone morphogenetic protein receptor type 1B)
- CCN2 (cellular communication network factor 2)
- CHST3 (carbohydrate sulfotransferase 3)
- COG4 (component of oligomeric golgi complex 4)
- CYP3A4 (cytochrome P450 family 3 subfamily A member 4)
- DDR2 (discoidin domain receptor tyrosine kinase 2)
- DNA2 (DNA replication helicase/nuclease 2)
- EED (embryonic ectoderm development)
- ERCC1 (ERCC excision repair 1, endonuclease non-catalytic subunit)
- EZH2 (enhancer of zeste 2 polycomb repressive complex 2 subunit)
- FAM111A (FAM111 trypsin like peptidase A)
- FGFR3 (fibroblast growth factor receptor 3)
- FIG4 (FIG4 phosphoinositide 5-phosphatase)
- GJA1 (gap junction protein alpha 1)
- GSC (goosecoid homeobox)
- IARS2 (isoleucyl-tRNA synthetase 2, mitochondrial)
- INPPL1 (inositol polyphosphate phosphatase like 1)
- KIF22 (kinesin family member 22)
- LBR (lamin B receptor)
- NANS (N-acetylneuraminate synthase)
- NEK1 (NIMA related kinase 1)
- NPR2 (natriuretic peptide receptor 2)
- OSTM1 (osteoclastogenesis associated transmembrane protein 1)
- PCNT (pericentrin)
- PEX7 (peroxisomal biogenesis factor 7)
- PHEX (phosphate regulating endopeptidase X-linked)
- POLR1A (RNA polymerase I subunit A)
- PRKG2 (protein kinase cGMP-dependent 2)
- PTDSS1 (phosphatidylserine synthase 1)
- PTH1R (parathyroid hormone 1 receptor)
- RUNX2 (RUNX family transcription factor 2)
- SH3PXD2B (SH3 and PX domains 2B)
- SLC35D1 (solute carrier family 35 member D1)
- SLC39A13 (solute carrier family 39 member 13)
- TAPT1 (transmembrane anterior posterior transformation 1)
- TCIRG1 (T cell immune regulator 1, ATPase H+ transporting V0 subunit a3)
- VAC14 (VAC14 component of PIKFYVE complex)

Identifier: HP:0003016
Synonyms: Broad wide portion of long bone; Wide metaphyses; Widened long bone metaphyses; Widened metaphyses
Parent terms: is a Abnormal metaphysis morphology
Child terms with annotated genes: Dumbbell-shaped long bone (8); Flared metaphysis (53); Upper limb metaphyseal widening (3); Widened proximal tibial metaphyses (2)
